Organism: Mus musculus
Source: DIANA-TarBase v9

Targets supported by HITS-CLIP (6):
- Kmt5a (lysine methyltransferase 5A)
- Pcyt1b (phosphate cytidylyltransferase 1, choline, beta isoform)
- Plxna2 (plexin A2)
- Sbno1 (strawberry notch 1)
- Smc1a (structural maintenance of chromosomes 1A)
- Srsf1 (serine and arginine-rich splicing factor 1)

microRNA: mmu-miR-344e-5p
